# Rab6b

Organism: Mus musculus
Source: miEAA, miRTarBase mature

microRNAs (9):
- mmu-miR-149-5p
- mmu-miR-324-3p
- mmu-miR-342-5p
- mmu-miR-34b-5p
- mmu-miR-466d-5p
- mmu-miR-466i-5p
- mmu-miR-466k
- mmu-miR-466l-5p
- mmu-miR-7b-5p
